regulation of lipopolysaccharide-mediated signaling pathway
Homo sapiens, Harmonizome dataset GO Biological Process Annotations 2025

Any process that modulates the frequency, rate or extent of signaling in response to detection of lipopolysaccharide. (Gene Ontology, GO_0031664)

Link: http://amigo.geneontology.org/amigo/term/GO:0031664
Set type: biological process
Association: gene-biological process associations from curated gene annotations
Measurement: association by literature curation

Genes (25):
- BMP6 (bone morphogenetic protein 6)
- CACTIN (cactin, spliceosome C complex subunit)
- CARD16 (caspase recruitment domain family member 16)
- CARD8 (caspase recruitment domain family member 8)
- CD180 (CD180 molecule)
- CD36 (CD36 molecule (CD36 blood group))
- CD55 (CD55 molecule (Cromer blood group))
- CX3CL1 (C-X3-C motif chemokine ligand 1)
- DEFB114 (defensin beta 114)
- DEFB118 (defensin beta 118)
- LACRT (lacritin)
- LILRA2 (leukocyte immunoglobulin like receptor A2)
- LTF (lactotransferrin)
- LY86 (lymphocyte antigen 86)
- LY96 (lymphocyte antigen 96)
- NFKBIL1 (NFKB inhibitor like 1)
- PRKCA (protein kinase C alpha)
- PTPN11 (protein tyrosine phosphatase non-receptor type 11)
- PTPN6 (protein tyrosine phosphatase non-receptor type 6)
- SASH1 (SAM and SH3 domain containing 1)
- SCIMP (SLP adaptor and CSK interacting membrane protein)
- SIGIRR (single Ig and TIR domain containing)
- SIRPA (signal regulatory protein alpha)
- TRIB1 (tribbles pseudokinase 1)
- TRIM5 (tripartite motif containing 5)
